Gene set: neonate
Species: Homo sapiens
Database: Harmonizome dataset GeneRIF Biological Term Annotations
Description: A newborn child; especially: a child less than a month old. (BRENDA Tissue and Enzyme Source Ontology, BTO_0001762)
Set type: biological term
Association: gene-biological term associations from literature-supported statements describing functions of genes
Measurement: association by literature curation

Genes (28):
- F3 (coagulation factor III, tissue factor)
- GBE1 (1,4-alpha-glucan branching enzyme 1)
- NAMPT (nicotinamide phosphoribosyltransferase)
- F8 (coagulation factor VIII)
- FAS (Fas cell surface death receptor)
- ERBB4 (erb-b2 receptor tyrosine kinase 4)
- SNRPN (small nuclear ribonucleoprotein polypeptide N)
- SPTAN1 (spectrin alpha, non-erythrocytic 1)
- ADIPOQ (adiponectin, C1Q and collagen domain containing)
- MRTFA (myocardin related transcription factor A)
- PGF (placental growth factor)
- GDNF (glial cell derived neurotrophic factor)
- IL2 (interleukin 2)
- NOVA2 (NOVA alternative splicing regulator 2)
- MRAP (melanocortin 2 receptor accessory protein)
- GALT (galactose-1-phosphate uridylyltransferase)
- MTHFR (methylenetetrahydrofolate reductase)
- KL (klotho)
- TNFRSF8 (TNF receptor superfamily member 8)
- SCN1A (sodium voltage-gated channel alpha subunit 1)
- SEPTIN9 (septin 9)
- PSAP (prosaposin)
- PHOX2B (paired like homeobox 2B)
- ABCC8 (ATP binding cassette subfamily C member 8)
- GPIHBP1 (glycosylphosphatidylinositol anchored high density lipoprotein binding protein 1)
- PPARG (peroxisome proliferator activated receptor gamma)
- SPTB (spectrin beta, erythrocytic)
- TGFBR2 (transforming growth factor beta receptor 2)
